negative regulation of DNA methylation-dependent heterochromatin formation
Gallus gallus, Gene Ontology annotations

Any process that decreases the rate, frequency, or extent of DNA methylation-dependent heterochromatin formation.

Identifier: GO:0090310
Synonyms: negative regulation of DNA methylation-dependent heterochromatin assembly
Parent terms: is a negative regulation of heterochromatin formation
Regulates: negatively regulates DNA methylation-dependent constitutive heterochromatin formation
Aspect: biological process
Evidence codes: IEA electronic annotation

Genes annotated directly (1):
- KMT2A (lysine methyltransferase 2A): involved in, IEA
